Organism: Rattus norvegicus
Source: miEAA, miRBase Cluster precursor

microRNAs (5):
rno-let-7a-1, rno-let-7d, rno-let-7f-1, rno-mir-3596b, rno-mir-3596d

microRNA set: chr17 16417853 16420075
